Gene list: abnormal mammary gland epithelium morphology
Species: Mus musculus (genes given as human orthologs)
Database: Harmonizome dataset MPO Gene-Phenotype Associations
Description: any structural anomaly of the mammary gland epithelium which is normally enveloped by a basement membrane, embedded into fatty connective tissue stroma, and organized as a bilayer, with an inner luminal layer of secretory epithelial cells, and an outer basal layer; each cell layer expresses specific molecular markers; luminal epithelial cells are characterized by the expression of the receptors for systemic hormones, i.e. estrogens, progesterone and prolactin, whereas basal cells (aka myoepithelial cells) express smooth muscle contractile proteins; in functionally differentiated mammary gland, during lactation, luminal cells produce milk, whereas myoepithelial cells are contractile and serve for milk expulsion (Mammalian Phenotype Ontology, MP_0009504)
Link: http://www.informatics.jax.org/searches/Phat.cgi?id=MP:0009504
Set type: phenotype
Association: gene-phenotype associations from phenotyping studies of knockout mice
Measurement: association by various assays depending on phenotype

Genes (15):
BRCA1, CAV1, CDKN2C, CEBPD, CHUK, ERBB3, ESR2, FOXB1, GJA1, GPAT4, MED1, MYBL1, PGR, SFN, STAT6
